GO0003828 alpha n acetylneuraminate alpha 2 8 sialyltransferase activity
Homo sapiens, miEAA, miRWalk GO mature

microRNAs (2):
hsa-miR-26b-5p, hsa-miR-335-5p
